DisGeNET
Organism: Homo sapiens
Source: Enrichr
Each entry lists genes associated with a disease.

POMC, PCSK1, INPP5E, MC4R, VPS13B (Childhood-onset truncal obesity)
SFRP2, SLC26A3, WIF1, ARG2, MITF, MIR1299, PDZK1, CFTR (Chloasma)
CRLF1, ALB, MTHFR, LIF, CRNKL1, PROM1 (Cholangiolocellular Carcinoma)
SCT, PKHD1, SLC4A2, AQP1, CFTR (Choledochal Cyst, Type I)
SCT, PKHD1, SLC4A2, AQP1, CFTR (Choledochal Cyst, Type II)
SCT, PKHD1, SLC4A2, AQP1, CFTR (Choledochal Cyst, Type III)
SCT, PKHD1, SLC4A2, AQP1, CFTR (Choledochal Cyst, Type IV)
SCT, PKHD1, SLC4A2, AQP1, CFTR (Choledochal Cyst, Type V)
ABCB4, ABCB11, AKR1D1, F2R, ATP8B1 (Cholestasis, chronic)
DNMT3L, MBD2, CHDH, MTHFD1, SLC44A1, DNMT1, PEMT (Choline Deficiency)
PORCN, EBP, NSDHL, DHCR24, FDFT1, FGFR3 (Chondrodysplasia punctata, X-linked dominant type)
ACAN, COL2A1, CXCL8, NPPC, EDN1, COL11A2, FGF14, GATA2 (Chondromalacia)
TGFB3, PTCH1, DERL1, GLI1, VEGFA, GLI3 (Chondromatosis, Synovial)
VCAN, ALCAM, CDKN2A, CCND1, COL4A2, COL12A1, GRM1 (Chondromyxoid fibroma)
MAP3K1, POR, PTDSS1, FGFR1, HCCS, HOXA13 (Chordee)
OAT, DPP6, RP2, CHM, TEAD1 (Chorioretinal degeneration)
CREBBP, RNF216, EP300, VPS13B, PNPLA6 (Chorioretinal dystrophy)
IL10, IL6, IFNG, TNF, IL2 (Chorioretinitis)
SMARCB1, LINC01194, MGMT, STC1, OTX2, TP53 (Choroid Plexus Neoplasms)
FZD4, KIF11, CHM, NDP, TUBGCP4, NR3C2, MAP2K7 (Choroidal and/or chorioretinal disorder)
LXN, KIF11, AURKA, PPP2R5C, PPP2R5E, PPP2R2A, RPS3, CKAP5 (Chromosomal Instability)
BRIP1, FANCD2, FANCA, BRCA2, FANCC, PALB2, FANCE (Chromosomal breakage induced by crosslinking agents)
CD79B, NOTCH1, ZAP70, CD38, SF3B1, SAMD9L, BIRC3, MS4A1 (Chromosome 12, 12p trisomy)
RET, PAX8, PMP22, BRAF, TP53, VEGFA (Chromosome 17 trisomy)
SKI, RERE, CASZ1, KCNA3, PRDM16, KCNAB2, GABRD (Chromosome 1p36 Deletion Syndrome)
APP, PFKL, RUNX1, DYRK1A, S100B, BACH1, HSPA13 (Chromosome 21 monosomy)
FARP2, HDAC4, GPR35, PRKAR1A, HDLBP, PASK (Chromosome 2q37 deletion syndrome)
CXCL8, STS, SULT1E1, CCL5, TNF (Chronic Alcoholic Hepatitis)
TSC22D1, SPHK1, AKT1, PTK2B, KIR3DL1, GEM (Chronic Lymphoproliferative Disorder of NK-Cells)
GJC2, CALCRL, HGF, KCNA3, VEGFC, ADM, DCLK3, VEGFA (Chronic acquired lymphedema)
EPO, ALAS2, G6PD, PPARA, PKLR, HBB, MT-CO2, PTGS2 (Chronic anemia)
CDKN2A, MCAM, CDH1, SPINK1, HS3ST2, TP53, VEGFA (Chronic cholecystitis)
ITGB2, TRBV20OR9-2, LTBR, EIF2AK1, CCRL2, CCHCR1 (Chronic dermatitis)
P2RX7, CDKN2A, GDNF, P2RX3, NGF (Chronic esophagitis)
SMAD4, CDKN2A, PALLD, BRCA1, BRCA2, KRAS, PALB2, TP53 (Chronic fatigue)
IL7, IRF4, HLA-DPB1, ITGAX, CTLA4 (Chronic infectious disease)
RAD21, MT-TL1, RUNX1, SOX10, ACTG2, APOB (Chronic intestinal pseudo-obstruction)
IL6, HLA-DQB1, HLA-DPB1, BW62, HLA-DQA1, HLA-DRB1, RBM45 (Chronic iridocyclitis)
PKD1, VDR, MGP, PRKD1, PKD2 (Chronic kidney disease stage 3)
POMC, SPARC, BDNF, TSPO, COMT, NGF (Chronic low back pain)
